GOBP_POSITIVE_REGULATION_OF_INTERFERON_BETA_PRODUCTION
Mus musculus, MSigDB 2026.2.Mm, GO biological process

positive regulation of interferon-beta production

Exact source: GO:0032728

Members (52):
- Oas1e (2'-5' oligoadenylate synthetase 1E)
- Polr3c (polymerase (RNA) III (DNA directed) polypeptide C)
- Trim65 (tripartite motif-containing 65)
- Ddx3x (DEAD box helicase 3, X-linked)
- Ptpn11 (protein tyrosine phosphatase, non-receptor type 11)
- Trim56 (tripartite motif-containing 56)
- Traf3ip3 (TRAF3 interacting protein 3)
- Zc3hav1 (zinc finger CCCH type, antiviral 1)
- Oas1c (2'-5' oligoadenylate synthetase 1C)
- Oas1f (2'-5' oligoadenylate synthetase 1F)
- Pbld2 (phenazine biosynthesis-like protein domain containing 2)
- Tlr4 (toll-like receptor 4)
- Irf3 (interferon regulatory factor 3)
- Tomm70a (translocase of outer mitochondrial membrane 70A)
- Mavs (mitochondrial antiviral signaling protein)
- Dhx9 (DExH-box helicase 9)
- Tradd (TNFRSF1A-associated via death domain)
- Ifnar1 (interferon (alpha and beta) receptor 1)
- Oas1h (2'-5' oligoadenylate synthetase 1H)
- Irf5 (interferon regulatory factor 5)
- Tlr3 (toll-like receptor 3)
- Rnf135 (ring finger protein 135)
- Riok3 (RIO kinase 3)
- Oas1a (2'-5' oligoadenylate synthetase 1A)
- Tlr9 (toll-like receptor 9)
- Ifih1 (interferon induced with helicase C domain 1)
- Isg15 (ISG15 ubiquitin-like modifier)
- Polr3f (polymerase (RNA) III (DNA directed) polypeptide F)
- Zbtb20 (zinc finger and BTB domain containing 20)
- Rigi (RNA sensor RIG-I)
- Polr3a (polymerase (RNA) III (DNA directed) polypeptide A)
- Irf1 (interferon regulatory factor 1)
- Polr3b (polymerase (RNA) III (DNA directed) polypeptide B)
- Ptpn22 (protein tyrosine phosphatase, non-receptor type 22 (lymphoid))
- Oas2 (2'-5' oligoadenylate synthetase 2)
- Polr3g (polymerase (RNA) III (DNA directed) polypeptide G)
- Dhx35 (DEAH-box helicase 35)
- Irf7 (interferon regulatory factor 7)
- Tlr2 (toll-like receptor 2)
- Hmgb1 (high mobility group box 1)
- Sting1 (stimulator of interferon response cGAMP interactor 1)
- Oas3 (2'-5' oligoadenylate synthetase 3)
- Tlr8 (toll-like receptor 8)
- Hsp90aa1 (heat shock protein 90, alpha (cytosolic), class A member 1)
- Pbld1 (phenazine biosynthesis-like protein domain containing 1)
- Oas1d (2'-5' oligoadenylate synthetase 1D)
- Tlr7 (toll-like receptor 7)
- Polr3d (polymerase (RNA) III (DNA directed) polypeptide D)
- Tbk1 (TANK-binding kinase 1)
- Ticam1 (TIR domain containing adaptor molecule 1)
- Arrdc4 (arrestin domain containing 4)
- Hmgb2 (high mobility group box 2)
